Transcription factor: Zfp945 (zinc finger protein 945)
Species: Mus musculus
Database: DoRothEA, low-confidence levels D and E
Confidence scale: A (highest, curated) to E (lowest, predicted from motifs or co-expression)

Confidence E, positive mode of regulation (220):
Dph7, Rnf5, Eif3f, Negr1, Map3k3, Uimc1, Mob2, Eid2b, Vdac1, Dipk1b, Tsc22d1, Ctsf, Rps27rt, Cdadc1, Rpl19, Ppp1r3f, Add1, Lama5, Taf3, Lims2, Eno2, Radil, Rpl29, Spata6, Tns2,
Zfp763, Alkbh1, Nfatc4, Rps25, Tmem240, Zfand1, Cacnb1, Ttf1, Efhd1, Fbxo31, Vamp2, Tcea2, Scmh1, Tulp3, Eif3h, Gon4l, Zscan21, Il11ra1, Slc25a38, Zrsr2-ps1, Cln5, Amz2, Map7d3, Hand2, Tspyl2,
Tmem8b, Ngdn, Anks3, Tubg2, Fmc1, Magi2, Aip, Snrpn, Rnf180, Zfp28, Tmod2, Pde1a, 4933405L10Rik, Wnt6, Aamdc, Phf2, Mill1, P4hb, Cdipt, Mutyh, Xpa, Cbx7, Cep68, Csnk1e, Arhgef17,
Maml1, Lrch2, Crtap, Dcp1b, Rpl37, Zcwpw1, Trpv4, Inpp5a, Pcnp, Mast2, 2510002D24Rik, Zfp647, Zc3h10, Caml, Arhgef25, Cry2, Clpb, Parl, Rgs11, Cers5, Rab11fip3, Scamp2, Cfap36, Flt3l, Klhdc1,
Mecp2, Lrch1, Phf1, Stmn4, Emd, Gprasp1, Naca, Kat8, Parp6, Nacad, Enkd1, Sgf29, Zfp251, Spry2, Thap7, Zfp9, Nenf, Numbl, Tmem50b, Dhcr7, Cdk9, Habp4, Gtf2ird2, Zfp358, Tars3,
Ercc5, Uvrag, Cramp1, Rras, Evc2, Thoc1, Il11ra2, Tomm7, Ing1, Zfp7, Dnajc18, Pfdn5, Zfp438, Epc1, Tceal1, Eif3g, Hrc, Rbm47, Sarnp, Nt5c3b, Helq, Czib, Ampd3, Eif4enif1, Zkscan17,
Timm9, Crtc3, Tnfsf12, Cryzl1, Maf1, Kank2, Zbtb4, Arl6ip4, Zfp2, Terf2ip, 4933427D14Rik, Usp13, Rpl22, Rpl14, Commd6, Iscu, Pcbp4, Fcgr2b, Ctsb, Zkscan14, Fcgr3, Copg1, Acbd4, St6galnac6, Zfp637,
Apbb1, Fxyd1, Piwil4, Mill2, Ezh1, Arhgap10, Prrt1, Plcg1, Trpc1, Eif3l, Thyn1, Ccnb1ip1, Hid1, Dtx3, Vps72, Lamb2, Sorbs3, Ilkap, Cdkn1b, Zscan18, Sobp, Prkra, Rpl4, Fkbp8, Akt3,
Nek9, Brd3os, Mrps21, Efemp2, Bivm, Prpf3, H2az2, Ssbp2, Npr2, H2aj, Rragb, Anapc16, Ppif, Lgi4, Arl3, Nr2f2, Pkd2, Fbxw4, Grik5, Pou6f1
